# Bcl6 (B cell leukemia/lymphoma 6)

Organism: Mus musculus
Source: RegNetwork

Targets (20):
- Tbx21 (T-box 21)
- Cd80 (CD80 antigen)
- Bcor (BCL6 interacting corepressor)
- Stat3 (signal transducer and activator of transcription 3)
- Foxo1 (forkhead box O1)
- Rgs4 (regulator of G-protein signaling 4)
- Trp53 (transformation related protein 53)
- Stat5a (signal transducer and activator of transcription 5A)
- Gzmb (granzyme B)
- Ccnd2 (cyclin D2)
- Bcl6b (B cell CLL/lymphoma 6, member B)
- Il6 (interleukin 6)
- Agt (angiotensinogen)
- Irf4 (interferon regulatory factor 4)
- Il10 (interleukin 10)
- Slc9a1 (solute carrier family 9 (sodium/hydrogen exchanger), member 1)
- Cdkn2a (cyclin dependent kinase inhibitor 2A)
- Ppard (peroxisome proliferator activator receptor delta)
- Prl (prolactin)
- Ccnd1 (cyclin D1)
